duodenal ulcer
Drosophila melanogaster, Alliance of Genome Resources disease annotations

A PEPTIC ULCER located in the DUODENUM.

Identifier: DOID:1724
Synonyms: Curling's ulcer; Curling's ulcers; Curling ulcer; duodenal ulcers; stress ulcer
Parent terms: is a peptic ulcer disease
Evidence codes: IEA electronic annotation

Associated genes (4):
- Irp-1A (Iron regulatory protein 1A): implicated via orthology, IEA based on Aco1 (Rno)
- Irp-1B (Iron regulatory protein 1B): implicated via orthology, IEA based on Aco1 (Rno)
- Mvl (Malvolio): marker via orthology, IEA based on Slc11a2 (Rno)
- Stat92E (Signal-transducer and activator of transcription protein at 92E): implicated via orthology, IEA based on Stat3 (Rno)
